Organism: Mus musculus
Source: Gene Ontology annotations
Aspect: biological process
Evidence codes: IEA electronic annotation; IGI genetic interaction; IMP mutant phenotype; ISO sequence orthology

Genes annotated directly (13):
- Hoxd10 (homeobox D10): acts upstream of or within, IGI with Hoxd9 PMID:10642795
- Tbx3 (T-box 3): acts upstream of or within, ISO PMID:9207801
- Zbtb16 (zinc finger and BTB domain containing 16): acts upstream of or within, IMP (results in morphogenesis of forelimb) PMID:10835630
- Gdf5 (growth differentiation factor 5): acts upstream of or within, IMP PMID:8145850
- Tbx5 (T-box 5): acts upstream of or within, IMP PMID:15621531; ISO PMID:8988164; ISO PMID:8988165
- Tfap2b (transcription factor AP-2 beta): involved in, IMP PMID:21829553
- Sall3 (spalt like transcription factor 3): acts upstream of or within, IGI with Sall1 PMID:19168674 | involved in, IEA
- Hoxd9 (homeobox D9): acts upstream of or within, IGI with Hoxd10 PMID:10642795
- Ark2c (arkadia (RNF111) C-terminal like ring finger ubiquitin ligase 2C): acts upstream of or within, IMP PMID:23610558
- Nipbl (NIPBL cohesin loading factor): involved in, IEA; ISO
- Fmn1 (formin 1): acts upstream of or within, IMP PMID:17554679
- Tfap2a (transcription factor AP-2, alpha): acts upstream of or within, IMP PMID:9811866
- Sall1 (spalt like transcription factor 1): acts upstream of or within, IGI with Sall3 PMID:19168674 | involved in, IEA

Further genes annotated to more specific terms (34):
Wnt9a, Atrx, Hoxa9, Rspo2, Shh, Osr1, Mecom, Msx2, Hoxa11, Rdh10, Reck, Runx2, Shox2, Crabp2, Alx3, Osr2, En1, Vps54, Lrp6, Hoxd11, Rpgrip1l, Alx4, Msx1, Aldh1a2, Wnt7a,
Hoxa13, Ctnnb1, Twist1, Lnpk, Cacna1c, Enpp1, Trp63, Wnt3, Ift122

GO term: forelimb morphogenesis
The process in which the anatomical structures of the forelimb are generated and organized. The forelimbs are the front limbs of an animal, e.g. the arms of a human.
Identifier: GO:0035136
Parent terms: is a limb morphogenesis
Child terms with annotated genes: embryonic forelimb morphogenesis (36); post-embryonic forelimb morphogenesis (3)
